# M16.101

Organism: Homo sapiens
Source: BloodGen3 blood transcription modules
Method: co-expression across 16 blood transcriptome conditions

Genes (17):
- ELF2 (E74 like ETS transcription factor 2)
- RAPGEFL1 (Rap guanine nucleotide exchange factor like 1)
- LOC732371
- ARHGAP26 (Rho GTPase activating protein 26)
- NCF4 (neutrophil cytosolic factor 4)
- SRGN (serglycin)
- HCAR3 (hydroxycarboxylic acid receptor 3)
- SLC43A2 (solute carrier family 43 member 2)
- CFLAR (CASP8 and FADD like apoptosis regulator)
- H2AC18 (H2A clustered histone 18)
- PTP4A3 (protein tyrosine phosphatase 4A3)
- SLC24A4 (solute carrier family 24 member 4)
- FNIP1 (folliculin interacting protein 1)
- NCF1B (neutrophil cytosolic factor 1B (pseudogene))
- HS.563552
- LSP1 (lymphocyte specific protein 1)
- CSF3R (colony stimulating factor 3 receptor)

Module aggregate: A33
